# basement membrane organization

Organism: Caenorhabditis elegans
Source: Gene Ontology annotations
Aspect: biological process
Evidence codes: IEA electronic annotation; IMP mutant phenotype

A process that is carried out at the cellular level which results in the assembly, arrangement of constituent parts, or disassembly of the basement membrane.

Genes annotated directly (5):
- pxn-2 (Peroxidasin homolog pxn-2): involved in, IMP PMID:20876652
- ten-1 (EGF-like domain-containing protein;Teneurin-1;Tox-GHH domain-containing protein): involved in, IMP PMID:18632986
- dig-1 (Mesocentin): involved in, IMP PMID:16887823
- lam-1 (Laminin subunit beta-1): involved in, IEA
- epi-1 (Laminin-like protein epi-1): involved in, IMP PMID:22051349; IEA

Further genes annotated to more specific terms (3):
- cdh-3 (Cadherin-3)
- hlh-2 (Helix-loop-helix protein hlh-2)
- zmp-1 (Matrix metalloproteinase-A)

Identifier: GO:0071711
Synonyms: basement membrane organisation
Parent terms: is a extracellular matrix organization
Child terms with annotated genes: basement membrane disassembly (3); basement membrane assembly (2)
